Set: positive regulation of fibroblast migration
Species: Homo sapiens
Database: Harmonizome dataset GO Biological Process Annotations 2025
Description: Any process that increases the rate, frequency or extent of fibroblast cell migration. Fibroblast cell migration is accomplished by extension and retraction of a pseudopodium. (Gene Ontology, GO_0010763)
Link: http://amigo.geneontology.org/amigo/term/GO:0010763
Set type: biological process
Association: gene-biological process associations from curated gene annotations
Measurement: association by literature curation

Genes (8):
PRKCE, ARHGEF7, DMTN, ITGB1, THBS1, TGFB1, DDR2, PTK2
